Transcription factor: ZNF396 (zinc finger protein 396)
Species: Homo sapiens
Database: ChEA3 tissue library, hematopoietic
Content: genes co-expressed with the factor in samples of this tissue

Co-expressed genes (300):
HSD17B2, TRAPPC2P7, MYH11, RP11-1299A16.1, USP9YP26, RP11-157B13.13, RP11-157B13.3, RP11-296L22.7, NBEAL1, RP3-449O17.1, KRT18P55, RP11-11N6.1, OR6C69P, TLCD2, UNGP1, RP11-19H6.1, AARS1P1, TRMT9B, SUN5, PARPBP, DEFB126, CYP2A13, FBXO47, C10orf120, SHCBP1L,
SELENOV, CTD-2245F17.3, SPIRE2, KCNJ6, ERBB2, CTD-2060F24.1, RPL32P26, RP1-27O5.3, RP11-497J7.4, FAM170A, KCP, TMEM120B, CHST6, MOBP, GALR1, SSTR2, DST, KRT18P7, ZBTB8A, RP11-371E8.2, TRMT112P4, TSPAN10, ZNF483, ZC3H12D, PRR19,
CLN3, CACNG8, FAM90A28P, NXNL1, KIAA1210, DACT3, AK3P4, AC006548.26, CYP3A5, CPAMD8, HES2, TACC2, NOS1, GTF2IP7, TRIM73, SOX13, ADAM29, SLC14A2, FYB2, PCDHA4, CA5A, FRMPD1, AARD, MAPK13, ATCAY,
MASP2, NANOGNBP2, CTB-167G5.6, ZNF713, AC006499.7, GEMIN6, GLB1L3, MAS1, ZNF843, ZBTB8B, FBLIM1, MOGAT3, TPD52L1, ECT2L, ADGRF1, DOCK8-AS1, P2RX5-TAX1BP3, ANKS4B, C8orf34, PRELID3BP3, PRR27, AKAP6, THSD4, OPRD1, RPEP6,
ZNF554, MEIOC, DOC2A, IFNA14, DENND2A, MYO15A, RP11-286N22.8, APBA3, ZNF674, CLCN2, CDC20B, ADGRG2, PSPN, PROSER3, ATP6V0D2, CNDP1, RIMS2, FAABTP, PRMT8, KIR3DX1, CCZ1B, PRNT, PLPP2, AC073065.3, ZNF793,
OR6C75, CATSPERG, KRT82, SLC60A2, SLC29A4, TSLIG3C, PLA2G4C, LSAMP, RFTN2, GTF2IRD2, WTIP, ZNF382, RAB3B, BMPR1A, SCIN, HAMP, SLC1A6, OR4L1, RPP14, IYD, SYNPO2L, AC074019.2, DRAXIN, AC011043.2, AC011841.1,
FBXW10, KCNH6, CYP4F8, TCF23, MIX23P2, UGT2B29P, CCR4, ATP10B, AC005086.3, SLC35E3, SPATA6L, INKA2, IQANK1, NPFFR1, TMEM213, SLC7A14, BCL2L15, TMEM130, YWHAQP5, GGT6, ASPA, HYAL4, COX17P1, PCDHB1, RP4-614C10.5,
RP11-967K21.2, RBMY1A3P, GJC1, METTL2B, OR6C68, RP11-355I22.8, CA6, TYRO3, COLEC12, CYP27C1, SCN3B, RP11-354K4.1, PLXDC1, ZNF385C, TMEM52B, ADCY10, EIF5A2, FITM2, AC092933.4, LMNTD1, SLC16A10, RP11-44D5.1, KCTD21, RP11-69I13.1, RBFOX3,
CDKL5, ABCA9, CFAP74, RDH16, CAMK2B, ADAMTS4, SIGLEC11, CTD-2311M21.2, GHR, RP11-2I17.1, RNF207, BCDIN3D, AC008759.1, TSGA13, ARHGAP42P2, ZMAT4, HYPK, SLC7A9, OR5M10, FFAR2, SAMD5, LPCAT2BP, ARPIN, NIPAL1, TMEM134,
A1BG, BEST1, ESYT3, DSC3, USHBP1, ARHGAP28, HAP1, RBM22P2, BCO2, DNAAF1, GARIN6, TTYH1, ZNF273, KCNE4, PPIL6, ACBD7, GYG2P1, ABCB5, DENND2C, USP9YP17, AC010086.5, RPL35AP18, RP11-356K22.1, UBA52P9, ZDHHC20P3,
RPL6P5, KRT18P66, PIGR, ARL10, RP11-684B20.1, C2orf92, FAM221A, RGS9, AGGF1P6, SLC51A, RP11-432M8.3, RALGPS1, SULT2A1, RP11-163O19.1, OR5M9, TIPE3, RP11-74M13.3, GREB1, OR4A3P, MCRIP2P2, PRELP, AC114755.2, RP11-843B15.1, AC013403.13, RP11-432M8.2,
HSFY6P, C3orf70, ZFR2, PDE4C, FKBP1AP2, SAG, OR4A13P, USP9YP18, RP11-513O17.1, AC006499.3, RP11-382D8.5, TRAPPC2P2, ZNF652P1, MARVELD3, AC006989.2, RP11-111M22.2, CYP4B1, KRTAP4-8, KIF6, WNT9B, CFAP221, MGAT2P2, RP11-342F21.1, Z97634.3, AC064853.3
